PMC10037406__F5
Homo sapiens, Harmonizome dataset PFOCR Pathway Figure Associations 2024

Posttranslational modification in the cGAS-STING pathway (Pathway Figure Optical Character Recognition, )

Study: PMC10037406
Link: https://pfocr.wikipathways.org/figures/PMC10037406__F5.html
Set type: pathway
Association: protein-pathway associations extracted from figures in published literature
Measurement: association by literature curation

Genes (19):
CGAS, RNF185, TRIM13, TRIM29, AMFR, TRIM56, RNF115, TRIM32, TRIM38, IRF3, PPP6C, MUL1, RNF26, TTLL6, SENP2, TBK1, TTLL4, RNF5, TRIM14
